Organism: Xenopus tropicalis
Source: Gene Ontology annotations
Aspect: biological process
Evidence codes: IEA electronic annotation

Genes annotated directly (1):
- slc25a3 (solute carrier family 25 member 3): acts upstream of or within, IEA

GO term: mitochondrial phosphate ion transmembrane transport
The process in which a phosphate ion is transported across a mitochondrial membrane, into or out of the mitochondrion.
Identifier: GO:1990547
Parent terms: is a phosphate ion transmembrane transport
